# ALRESTATIN

Organism: Homo sapiens
Source: Probes & Drugs

Targets (10):
- AKR1B1 (aldo-keto reductase family 1 member B): inhibitor; biochemical pActivity 4.56
- ALDH1A1 (aldehyde dehydrogenase 1 family member A1): biochemical pActivity 4.54
- ALOX15 (arachidonate 15-lipoxygenase): biochemical pActivity 6.8
- CYP1A2 (cytochrome P450 family 1 subfamily A member 2): biochemical pActivity 4.5
- HPGD (15-hydroxyprostaglandin dehydrogenase): biochemical pActivity 4.45
- HSD17B10 (hydroxysteroid 17-beta dehydrogenase 10): biochemical pActivity 4.5
- KDM4E (lysine demethylase 4E): biochemical pActivity 4.65
- KMT2A (lysine methyltransferase 2A): biochemical pActivity 4.4
- MAPT (microtubule associated protein tau): biochemical pActivity 7.6
- MEN1 (menin 1): biochemical pActivity 4.4
